Gene list: single-stranded RNA binding (GO:0003727)
Species: Drosophila melanogaster
Database: FlyEnrichr library GO Molecular Function 2018
Set type: genes annotated to a Gene Ontology molecular function

Genes (23):
- CG11454 (uncharacterized protein)
- CG11726 (uncharacterized protein)
- CG12375 (uncharacterized protein)
- cocoon (cocoon)
- Dcr-1 (Dicer-1)
- eIF4B (eukaryotic translation initiation factor 4B)
- eIF4H1 (eukaryotic translation initiation factor 4H1)
- eIF4H2 (eukaryotic translation initiation factor 4H2)
- exu (exuperantia)
- LS2 (Large Subunit 2)
- nonA-l (nonA-like)
- Pep (Protein on ecdysone puffs)
- Polr2D (RNA polymerase II subunit D)
- Polr2G (RNA polymerase II subunit G)
- Rbp4 (RNA-binding protein 4)
- Rbp6 (RNA-binding protein 6)
- spt4 (spt4)
- Srp54 (Splicing regulatory protein 54)
- Sxl (Sex lethal)
- TBPH (TAR DNA-binding protein-43 homolog)
- U2af38 (U2 small nuclear riboprotein auxiliary factor 38)
- U2af50 (U2 small nuclear riboprotein auxiliary factor 50)
- Zn72D (Zinc-finger protein at 72D)
